# neurodegeneration with brain iron accumulation 6

Organism: Caenorhabditis elegans
Source: Alliance of Genome Resources disease annotations
Evidence codes: IEA electronic annotation

A neurodegeneration with brain iron accumulation that has material basis in autosomal recessive inheritance of mutation in the COASY gene on chromosome 17q21.2.

Associated genes (2):
- Y65B4A.8 (Cytidyltransferase-like domain-containing protein): implicated via orthology, IEA based on COASY (Hsa), Coasy (Mmu), Ppat-Dpck (Dme)
- T05G5.5 (Dephospho-CoA kinase): implicated via orthology, IEA based on CAB5 (Sce)

Identifier: DOID:0110740
Synonyms: COASY protein-associated neurodegeneration; CoPAN; NBIA6; Neurodegeneration with brain iron accumulation due to COASY mutation
Parent terms: is a autosomal recessive disease; is a neurodegeneration with brain iron accumulation
